Organism: Homo sapiens
Source: miEAA, miRPathDB Reactome mature

microRNAs (13):
hsa-miR-10b-5p, hsa-miR-1296-3p, hsa-miR-139-5p, hsa-miR-181b-5p, hsa-miR-200b-3p, hsa-miR-22-3p, hsa-miR-3171, hsa-miR-33a-5p, hsa-miR-429, hsa-miR-4641, hsa-miR-574-3p, hsa-miR-6757-5p, hsa-miR-6877-5p

microRNA set: RORA activates gene expression
